# 19658189-TableS8a

Organism: Homo sapiens
Source: Harmonizome dataset GeneSigDB Published Gene Signatures
Set type: PubMedID
Association: gene-PubMedID associations by PubMedID of publication reporting gene signature
Measurement: association by data aggregation

Genes (36):
- ADORA3 (adenosine A3 receptor)
- PPARGC1A (PPARG coactivator 1 alpha)
- MFN2 (mitofusin 2)
- CKM (creatine kinase, M-type)
- MYH6 (myosin heavy chain 6)
- JUN (Jun proto-oncogene, AP-1 transcription factor subunit)
- NPPA (natriuretic peptide A)
- GATA6 (GATA binding protein 6)
- MYL2 (myosin light chain 2)
- MYH11 (myosin heavy chain 11)
- MYLK (myosin light chain kinase)
- HDAC9 (histone deacetylase 9)
- COL2A1 (collagen type II alpha 1 chain)
- MAPRE3 (microtubule associated protein RP/EB family member 3)
- DES (desmin)
- GATA4 (GATA binding protein 4)
- CDKN1A (cyclin dependent kinase inhibitor 1A)
- TNNI3 (troponin I3, cardiac type)
- CDH2 (cadherin 2)
- NKX2-5 (NK2 homeobox 5)
- MEF2A (myocyte enhancer factor 2A)
- NPR3 (natriuretic peptide receptor 3)
- MYOCD (myocardin)
- MEF2C (myocyte enhancer factor 2C)
- SLC8A1 (solute carrier family 8 member A1)
- MEF2D (myocyte enhancer factor 2D)
- TNNC1 (troponin C1, slow skeletal and cardiac type)
- GATA5 (GATA binding protein 5)
- ATP2A2 (ATPase sarcoplasmic/endoplasmic reticulum Ca2+ transporting 2)
- TBX2 (T-box transcription factor 2)
- MB (myoglobin)
- NPPB (natriuretic peptide B)
- DMRT1 (doublesex and mab-3 related transcription factor 1)
- VWF (von Willebrand factor)
- PDK4 (pyruvate dehydrogenase kinase 4)
- TBX5 (T-box transcription factor 5)

Study: PMID:19658189
Link: http://genesigdb.org/genesigdb/signaturedetail.jsp?signatureId=19658189-TableS8a
